# ZNF175 (zinc finger protein 175) (part 2 of 3)

Organism: Homo sapiens
Source: TFLink, small- and large-scale evidence

Targets, continued:
GPR135, GPR137, GPR137C, GPR146, GPR155, GPR157, GPR158, GPR160, GPR17, GPR176, GPR19, GPR21, GPR3, GPR35, GPR37L1, GPR39, GPR83, GPRC5B, GPRIN1, GPS2, GPSM3, GPT, GPT2, GPX1, GPX2,
GPX3, GPX4, GPX7, GRAMD4, GRB10, GRB2, GRB7, GRHL1, GRHPR, GRIK2, GRIN3B, GRINA, GRIPAP1, GRK2, GRK3, GRK4, GRK5, GRK6, GRM2, GRN, GRPEL1, GRPEL2, GRSF1, GRWD1, GRXCR2,
GSAP, GSE1, GSK3A, GSK3B, GSKIP, GSPT1, GSR, GSS, GSTA4, GSTCD, GSTM4, GSTZ1, GSX1, GTF2A1, GTF2A2, GTF2E1, GTF2E2, GTF2F1, GTF2F2, GTF2H1, GTF2H3, GTF2H4, GTF2H5, GTF2I, GTF2IRD1,
GTF3A, GTF3C1, GTF3C2, GTF3C3, GTF3C4, GTF3C5, GTF3C6, GTPBP1, GTPBP2, GTPBP3, GTPBP6, GTPBP8, GTSE1, GUCA2A, GUCD1, GUF1, GUK1, GUSB, GVQW3, GXYLT1, GYG1, GYG2, GYPE, GYS1, GZF1,
H1-0, H1-10, H1-2, H1-4, H2AC11, H2AC12, H2AC20, H2AC21, H2AC4, H2AC6, H2AC7, H2AJ, H2AX, H2AZ1, H2AZ2, H2BC11, H2BC12, H2BC13, H2BC14, H2BC15, H2BC17, H2BC21, H2BC3, H2BC4, H2BC5,
H2BC9, H3-3A, H3C1, H4C1, H6PD, HAAO, HABP4, HACD1, HACD2, HACD3, HACE1, HACL1, HACL2, HADH, HADHA, HADHB, HAGH, HAL, HAMP, HAP1, HAPLN1, HAPSTR1, HARBI1, HARS2, HAS2,
HASPIN, HAT1, HAUS1, HAUS2, HAUS3, HAUS4, HAUS5, HAUS6, HAUS8, HAVCR1, HAVCR2, HAX1, HBEGF, HBP1, HBQ1, HCCS, HCFC1, HCFC1R1, HCFC2, HCLS1, HCN2, HCN3, HCST, HDAC1, HDAC11,
HDAC3, HDAC4, HDAC5, HDAC6, HDDC2, HDGF, HDGFL2, HDHD2, HDHD3, HDIP1, HEATR1, HEATR5A, HEATR5B, HEATR6, HEBP1, HEBP2, HECA, HECTD1, HECTD3, HECTD4, HEG1, HELB, HELQ, HELZ, HELZ2,
HEMGN, HEMK1, HEMK2, HEPACAM, HERC1, HERC3, HERC4, HERC5, HERPUD1, HES1, HES4, HES7, HESX1, HEXB, HEXD, HEXIM1, HEY1, HEY2, HGFAC, HGH1, HGSNAT, HHEX, HIBADH, HIBCH, HIC1,
HIF1A, HIGD1A, HIGD2A, HIGD2B, HIKESHI, HILPDA, HINFP, HINT2, HINT3, HIP1, HIPK1, HIPK2, HIRA, HIRIP3, HIVEP1, HJURP, HJV, HK1, HK2, HKDC1, HLA-C, HLA-DMA, HLCS, HLF, HLTF,
HM13, HMBOX1, HMCES, HMG20A, HMG20B, HMGA1, HMGA2, HMGB1, HMGCS1, HMGN1, HMGN2, HMGN3, HMGN4, HMGXB4, HMMR, HMOX1, HMOX2, HMX3, HNF1A, HNF4A, HNF4G, HNMT, HNRNPA0, HNRNPA1, HNRNPA2B1,
HNRNPA3, HNRNPAB, HNRNPC, HNRNPD, HNRNPDL, HNRNPF, HNRNPH2, HNRNPK, HNRNPLL, HNRNPM, HNRNPR, HNRNPU, HNRNPUL1, HNRNPUL2, HNRNPUL2-BSCL2, HOMER1, HOMER2, HOMEZ, HOOK1, HOOK3, HOXA4, HOXA5, HOXA6, HOXC6, HOXC9,
HOXD1, HOXD12, HP, HP1BP3, HPCAL1, HPF1, HPN, HPR, HPS1, HPS3, HPS4, HPS5, HPS6, HRAS, HRCT1, HRH3, HROB, HS1BP3, HS2ST1, HS3ST2, HS3ST3B1, HS3ST5, HS6ST1, HSBP1L1, HSCB,
HSD11B1L, HSD11B2, HSD17B10, HSD17B11, HSD17B12, HSD17B2, HSD17B6, HSD17B8, HSD3B7, HSDL1, HSDL2, HSF1, HSF2, HSF2BP, HSF4, HSP90AA1, HSP90AB1, HSP90B1, HSPA13, HSPA14, HSPA1A, HSPA1B, HSPA1L, HSPA4, HSPA5,
HSPA6, HSPA8, HSPA9, HSPB1, HSPB6, HSPB9, HSPBAP1, HSPD1, HSPE1, HSPE1-MOB4, HSPG2, HSPH1, HTATIP2, HTD2, HTR1A, HTR5A, HTR7, HTT, HUS1, HYAL2, HYAL3, HYCC1, HYCC2, HYKK, HYOU1,
IARS1, IARS2, IBA57, IBTK, ICAM1, ICAM4, ICAM5, ICE2, ID1, ID2, IDE, IDH1, IDH3A, IDH3B, IDH3G, IDI1, IDNK, IDUA, IER2, IER3, IER3IP1, IER5, IER5L, IFFO1, IFFO2,
IFI27L1, IFI35, IFI6, IFIH1, IFIT3, IFIT5, IFNAR1, IFNGR1, IFRD1, IFRD2, IFT122, IFT140, IFT172, IFT20, IFT25, IFT38, IFT52, IFT54, IFT56, IFT70A, IFT70B, IFT74, IFT80, IFT81, IFT88,
IFTAP, IGDCC3, IGF1R, IGF2, IGF2BP1, IGF2BP2, IGF2BP3, IGF2R, IGFBP1, IGFBP4, IGFL4, IGHMBP2, IGLV5-37, IGSF23, IGSF8, IKBIP, IKBKB, IKBKG, IKZF2, IKZF3, IKZF4, IKZF5, IL10RB, IL12A, IL12B,
IL12RB1, IL13RA1, IL17B, IL17F, IL17RB, IL17RC, IL17RD, IL17RE, IL1B, IL1R1, IL1RAP, IL22RA1, IL23A, IL32, IL40, IL4I1, IL4R, IL5, IL5RA, IL6, IL6R, IL6ST, ILDR2, ILF2, ILF3,
ILK, ILKAP, ILRUN, IMMP1L, IMMT, IMP4, IMPA2, IMPACT, IMPDH2, INAFM1, INAFM2, INAVA, INCA1, INF2, ING1, ING2, ING3, ING4, ING5, INHBE, INKA1, INKA2, INO80, INO80B, INO80B-WBP1,
INO80C, INO80D, INPP4A, INPP5A, INPP5B, INPP5D, INPP5F, INPP5K, INPPL1, INSIG2, INSM2, INSR, INTS1, INTS11, INTS13, INTS14, INTS15, INTS2, INTS3, INTS4, INTS5, INTS9, INVS, IP6K1, IP6K2,
IPMK, IPO11, IPO13, IPO4, IPO7, IPO8, IPO9, IPPK, IQANK1, IQCB1, IQCC, IQCE, IQCH, IQCN, IQGAP1, IQGAP2, IQGAP3, IRAK2, IRAK4, IRF1, IRF2, IRF2BP1, IRF2BP2, IRF2BPL, IRF3,
IRF5, IRF9, IRGQ, IRS1, IRX3, ISCA2, ISCU, ISG15, ISG20, ISG20L2, ISL2, ISM1, ISM2, ISOC1, IST1, ISX, ISY1, ISYNA1, ITCH, ITFG2, ITGA1, ITGA2, ITGA6, ITGA7, ITGAE,
ITGAL, ITGAV, ITGB1, ITGB1BP1, ITGB1BP2, ITGB2, ITGB3, ITGB3BP, ITGB5, ITGB8, ITIH1, ITIH2, ITIH3, ITIH4, ITK, ITM2B, ITM2C, ITPKA, ITPKC, ITPR1, ITPR2, ITPR3, ITPRID2, ITPRIP, ITPRIPL1,
ITPRIPL2, ITSN1, ITSN2, IVD, IVNS1ABP, IWS1, IZUMO1, IZUMO1R, IZUMO4, JADE1, JADE2, JAG1, JAGN1, JAK1, JAK2, JAK3, JAM2, JARID2, JDP2, JKAMP, JMJD1C, JMJD4, JMJD6, JMY, JOSD1,
JOSD2, JPT2, JRK, JRKL, JSRP1, JTB, JUN, JUNB, JUND, KANK2, KANK3, KANK4, KANSL1L, KANSL2, KANTR, KARS1, KAT14, KAT2A, KAT2B, KAT5, KAT6A, KAT6B, KAT7, KATNA1, KATNAL1,
KATNAL2, KATNB1, KATNBL1, KATNIP, KAZALD1, KBTBD3, KBTBD4, KBTBD6, KBTBD7, KBTBD8, KCMF1, KCNAB1, KCNB1, KCNE2, KCNG3, KCNH1, KCNH4, KCNH6, KCNH7, KCNJ10, KCNJ11, KCNK1, KCNK12, KCNK13, KCNK15,
KCNMB2, KCNMB4, KCNS1, KCNS2, KCTD10, KCTD11, KCTD14, KCTD15, KCTD16, KCTD19, KCTD20, KCTD21, KCTD3, KCTD5, KCTD6, KCTD7, KCTD8, KCTD9, KDELR1, KDELR2, KDELR3, KDF1, KDM1A, KDM1B, KDM2A,
KDM2B, KDM3A, KDM3B, KDM4B, KDM4D, KDM5A, KDM5B, KDM5C, KDM6A, KDM6B, KDM7A, KDM8, KDSR, KGD4, KHDC4, KHDRBS1, KHDRBS3, KHK, KHNYN, KHSRP, KIAA0040, KIAA0232, KIAA0319, KIAA0513, KIAA0586,
KIAA0753, KIAA0825, KIAA1143, KIAA1191, KIAA1328, KIAA1586, KIAA1671, KIAA1958, KIAA2013, KICS2, KIDINS220, KIF11, KIF12, KIF13A, KIF14, KIF15, KIF16B, KIF17, KIF18A, KIF18B, KIF1B, KIF1C, KIF20A, KIF20B, KIF21A,
KIF22, KIF23, KIF26B, KIF27, KIF2A, KIF2C, KIF3B, KIF3C, KIF4A, KIF5A, KIF5B, KIF6, KIF7, KIFBP, KIFC1, KIFC2, KIFC3, KIN, KISS1R, KIZ, KLB, KLC2, KLF1, KLF10, KLF11,
KLF13, KLF16, KLF3, KLF6, KLHDC1, KLHDC10, KLHDC2, KLHDC3, KLHDC4, KLHDC7A, KLHDC8B, KLHDC9, KLHL11, KLHL17, KLHL18, KLHL2, KLHL20, KLHL21, KLHL22, KLHL23, KLHL24, KLHL27, KLHL32, KLHL36, KLHL38,
KLHL41, KLHL42, KLHL5, KLHL6, KLHL7, KLHL9, KLLN, KLRG1, KMO, KMT2A, KMT2B, KMT2D, KMT2E, KMT5A, KMT5B, KMT5C, KNG1, KNL1, KNOP1, KNTC1, KPNA1, KPNA2, KPNA3, KPNA4, KPNA5,
KPNA6, KPNA7, KPNB1, KPTN, KRABD2, KRABD5, KRAS, KRCC1, KREMEN1, KREMEN2, KRI1, KRIT1, KRR1, KRT18, KRT19, KRT8, KRT80, KRT86, KRTAP10-6, KRTAP2-3, KRTAP2-4, KRTDAP, KSR1, KTI12, KXD1,
KYAT3, KYNU, L2HGDH, L3HYPDH, L3MBTL4, LACC1, LACTB2, LAD1, LAMA5, LAMB1, LAMB2, LAMB3, LAMC1, LAMP1, LAMP2, LAMTOR1, LAMTOR2, LAMTOR4, LAMTOR5, LANCL1, LAP3, LAPTM4A, LAPTM4B, LAPTM5, LARP1B,
LARP4B, LARP6, LARP7, LARS1, LARS2, LAS1L, LASP1, LATS1, LATS2, LBHD2, LBP, LBX2, LCA5, LCA5L, LCAT, LCK, LCLAT1, LCMT1, LCMT2, LCN12, LCOR, LCORL, LCTL, LDAF1, LDAH,
LDB1, LDHA, LDHD, LDLR, LDLRAD1, LDLRAP1, LEFTY1, LEMD1, LEMD2, LEMD3, LENG1, LEO1, LEPR, LEPROT, LEPROTL1, LETM1, LETM2, LETMD1, LFNG, LGALS1, LGALS2, LGALS3BP, LGALS8, LGALSL, LGMN,
LGR4, LGR5, LHB, LHFPL5, LHPP, LHX3, LIAT1, LIF, LIG1, LIG3, LIG4, LIM2, LIMA1, LIMK2, LIMS1, LIN28A, LIN37, LIN52, LIN54, LIN7A, LIN7B, LIN7C, LIN9, LIPA, LIPT1,
LIPT2, LITAFD, LIX1L, LLGL1, LLGL2, LLPH, LMAN2L, LMBR1, LMBR1L, LMBRD1, LMBRD2, LMCD1, LMF1, LMF2, LMLN, LMNA, LMNB1, LMNB2, LMNTD2, LMO2, LMO4, LMTK2, LNP1, LNPEP, LNX1,
LNX2, LOC112694756, LOC645967, LOC730098, LONP1, LONP2, LONRF1, LONRF3, LOXHD1, LOXL2, LOXL4, LPCAT3, LPCAT4, LPGAT1, LPIN1, LPIN2, LPIN3, LPXN, LRAT, LRATD2, LRBA, LRCH1, LRCH3, LRCH4, LRFN2,
LRFN4, LRIF1, LRIG1, LRIG2, LRIG3, LRMDA, LRP1, LRP10, LRP11, LRP12, LRP2, LRP2BP, LRP3, LRP5L, LRP6, LRPPRC, LRR1, LRRC1, LRRC14, LRRC23, LRRC24, LRRC27, LRRC28, LRRC36, LRRC37A3,
LRRC40, LRRC41, LRRC42, LRRC45, LRRC46, LRRC47, LRRC56, LRRC57, LRRC58, LRRC59, LRRC61, LRRC71, LRRC75B, LRRC8A, LRRC8B, LRRC8D, LRRC8E, LRRCC1, LRRFIP1, LRRIQ3, LRSAM1, LRWD1, LSG1, LSM1, LSM10,
LSM11, LSM14A, LSM14B, LSM2, LSM3, LSM4, LSM5, LSM6, LSM7, LSM8, LSR, LSS, LTAP1, LTBP1, LTBP2, LTBP3, LTN1, LTO1, LTV1, LUC7L, LUC7L2, LUC7L3, LURAP1L, LUZP1, LY6G6D,
LY6G6E, LY75, LY96, LYAR, LYL1, LYNX1, LYPD2, LYPD5, LYPLA1, LYPLA2, LYPLAL1, LYRM1, LYRM2, LYRM4, LYRM7, LYSET, LYSMD1, LYSMD3, LYSMD4, LYZ, LZIC, LZTR1, LZTS3, M6PR, MAB21L3,
MAB21L4, MACC1, MACIR, MACO1, MACROD1, MACROH2A1, MACROH2A2, MAD2L1, MAD2L1BP, MADCAM1, MADD, MAEA, MAEL, MAF, MAF1, MAFA, MAFB, MAFG, MAFK, MAG, MAGEF1, MAGI1, MAGI2, MAGI3, MAGOH,
MAGOHB, MAGT1, MAIP1, MAK16, MALT1, MAMDC4, MAML1, MAML2, MAML3, MAMSTR, MAN1A1, MAN1A2, MAN1B1, MAN1C1, MAN2A1, MAN2A2, MAN2C1, MANBA, MANBAL, MANEAL, MANF, MANSC1, MAOA, MAOB, MAP1A,
MAP1B, MAP1LC3B, MAP1LC3B2, MAP2, MAP2K1, MAP2K2, MAP2K3, MAP2K4, MAP2K5, MAP2K6, MAP2K7, MAP3K1, MAP3K10, MAP3K11, MAP3K12, MAP3K13, MAP3K14, MAP3K19, MAP3K3, MAP3K4, MAP3K5, MAP3K7, MAP3K8, MAP3K9, MAP4,
MAP4K1, MAP4K2, MAP4K3, MAP7D2, MAPDA, MAPK1, MAPK11, MAPK12, MAPK13, MAPK14, MAPK1IP1L, MAPK3, MAPK7, MAPK8, MAPK8IP1, MAPK8IP2, MAPK8IP3, MAPK9, MAPKAP1, MAPKAPK3, MAPKAPK5, MAPKBP1, MAPRE1, MAPRE2, MAPT,
MARCHF2, MARCHF3, MARCHF4, MARCHF5, MARCHF6, MARCHF7, MARCHF8, MARCKS, MARCKSL1, MARF1, MARK3, MARK4, MARS1, MARS2, MARVELD2, MASP1, MASP2, MAST1, MASTL, MAT1A, MAT2A, MATCAP1, MATCAP2, MATN3, MATR3,
MAU2, MAVS, MAX, MAZ, MB21D2, MBD1, MBD2, MBD3L1, MBD4, MBD5, MBD6, MBIP, MBL2, MBLAC1, MBLAC2, MBNL1, MBNL3, MBOAT1, MBOAT4, MBOAT7, MBTD1, MBTPS1, MBTPS2, MC5R, MCAT,
MCCC2, MCEE, MCF2L, MCFD2, MCHR1, MCL1, MCM10, MCM2, MCM3, MCM3AP, MCM4, MCM5, MCM8, MCM9, MCMBP, MCOLN1, MCPH1, MCRIP1, MCRIP2, MCRS1, MCTP2, MCTS1, MCU, MCUB, MCUR1,
MDC1, MDGA1, MDH1, MDH1B, MDH2, MDK, MDM2, MDM4, MDN1, MDP1, MEAF6, MECR, MED1, MED11, MED12, MED12L, MED13, MED13L, MED14, MED15, MED16, MED17, MED18, MED19, MED20,
MED21, MED22, MED23, MED25, MED28, MED29, MED30, MED31, MED4, MED6, MED8, MED9, MEF2A, MEF2B, MEF2C, MEF2D, MEGF8, MEGF9, MEIG1, MEIOB, MEIS2, MELK, MELTF, MEMO1, MEPCE,
MERTK, MEST, MET, METAP1, METRNL, METTL1, METTL13, METTL14, METTL15, METTL16, METTL18, METTL21A, METTL22, METTL23, METTL25, METTL25B, METTL26, METTL27, METTL2A, METTL3, METTL4, METTL5, MEX3A, MEX3B, MEX3D,
MFAP1, MFAP3, MFAP3L, MFAP4, MFF, MFGE8, MFHAS1, MFN1, MFN2, MFSD2A, MFSD2B, MFSD6, MGA, MGAT2, MGAT4A, MGAT4B, MGAT5, MGAT5B, MGME1, MGRN1, MGST2, MGST3, MIA3, MIB1, MIB2,
MICALL1, MICALL2, MICOS10, MICOS10-NBL1, MICU1, MICU2, MICU3, MID1IP1, MIDN, MIEF1, MIEF2, MIEN1, MIER1, MIF, MIF4GD, MIGA2, MIIP, MILR1, MIMS1, MIMS2, MINDY1, MINDY2, MINDY3, MINK1, MINPP1,
MIOS, MIOX, MIPEP, MIPOL1, MIR1915HG, MIS12, MIS18A, MIS18BP1, MISFA, MISO1, MISP3, MITD1, MITF, MIX23, MIXL1, MKKS, MKLN1, MKNK1, MKNK2, MKRN1, MKRN2, MKRN3, MLEC, MLF1, MLF2,
MLH1, MLKL, MLLT1, MLLT10, MLLT3, MLLT6, MLX, MLXIP, MLXIPL, MLYCD, MMACHC, MMADHC, MMD, MME, MMP11, MMP15, MMP19, MMP25, MMS19, MMS22L, MMUT, MNAT1, MND1, MNMIP1, MNT,
MNX1, MOAP1, MOB1A, MOB1B, MOB3A, MOB3B, MOB3C, MOB4, MOCOS, MOCS1, MOCS2, MOCS3, MOGAT1, MOGAT3, MOGS, MOK, MON1A, MON1B, MON2, MORC2, MORC3, MORF4L2, MORN1, MORN2, MORN4,
MORN5, MOSMO, MOSPD1, MPC1, MPC2, MPDU1, MPDZ, MPG, MPHOSPH10, MPHOSPH6, MPHOSPH8, MPI, MPIG6B, MPLKIP, MPND, MPP3, MPRIP, MPST, MPV17L, MPV17L2, MPZL1, MR1, MRE11, MRFAP1L1, MRGBP,
MRGPRF, MRI1, MRM1, MRM2, MRM3, MROH1, MROH8, MRPL1, MRPL10, MRPL12, MRPL13, MRPL14, MRPL15, MRPL16, MRPL17, MRPL18, MRPL19, MRPL2, MRPL20, MRPL21, MRPL22, MRPL27, MRPL28, MRPL3, MRPL30,
MRPL32, MRPL33, MRPL35, MRPL36, MRPL39, MRPL4, MRPL40, MRPL41, MRPL42, MRPL43, MRPL44, MRPL46, MRPL47, MRPL49, MRPL50, MRPL51, MRPL52, MRPL54, MRPL55, MRPL57, MRPL58, MRPL9, MRPS10, MRPS11, MRPS12,
MRPS14, MRPS15, MRPS16, MRPS17, MRPS18A, MRPS18B, MRPS18C, MRPS2, MRPS21, MRPS23, MRPS25, MRPS26, MRPS27, MRPS28, MRPS30, MRPS31, MRPS34, MRPS35, MRPS6, MRPS7, MRPS9, MRRF, MRS2, MRTFA, MRTFB,
MRTO4, MSANTD2, MSANTD3, MSANTD4, MSH2, MSH5, MSL1, MSL2, MSL3, MSMO1, MSMP, MSRA, MSRB1, MSRB2, MSX1, MT-CO1, MT-ND3, MT-ND4, MT-ND4L, MT1X, MT2A, MTA1, MTA2, MTA3, MTARC1,
MTARC2, MTBP, MTCH1, MTCH2, MTCL2, MTDH, MTERF1, MTERF2, MTERF3, MTERF4, MTF1, MTF2, MTFMT, MTFP1, MTFR1, MTFR2, MTG2, MTHFD2, MTHFS, MTHFSD, MTIF2, MTIF3, MTM1, MTMR10, MTMR12,
MTMR14, MTMR4, MTMR9, MTNAP1, MTOR, MTPN, MTR, MTRES1, MTREX, MTRF1L, MTRFR, MTSS1, MTSS2, MTTP, MTUS1, MTX1, MTX2, MTX3, MUC1, MUC2, MUC5B, MUL1, MUS81, MUTYH, MVB12A,
MVD, MVK, MX1, MX2, MXD1, MXD4, MXI1, MXRA7, MXRA8, MYADM, MYADML2, MYBBP1A, MYBPHL, MYC, MYCBP2, MYCL, MYD88, MYDGF, MYG1, MYH10, MYH7, MYH9, MYL11, MYL12A, MYL12B,
MYL6, MYL6B, MYLIP, MYNN, MYO18A, MYO18B, MYO19, MYO1B, MYO1E, MYO5B, MYO5C, MYO6, MYO7A, MYO9B, MYOF, MYOM3, MYORG, MYPOP, MYSM1, MZF1, MZT1, MZT2A, MZT2B, N4BP2, N4BP2L1,
N4BP2L2, NAA15, NAA16, NAA20, NAA25, NAA30, NAA35, NAA38, NAA40, NAA50, NAA80, NAAA, NAALADL1, NAB2, NABP1, NABP2, NACC1, NADK, NADK2, NAE1, NAF1, NAGA, NAGLU, NAGPA, NAGS,
NALF2, NANOS1, NANOS3, NANP, NANS, NAP1L1, NAP1L4, NAPA, NAPB, NAPEPLD, NAPG, NARF, NARS2, NASP, NAT10, NAT8, NAT9, NATD1, NAV2, NAXD, NAXE, NBAS, NBEAL1, NBEAL2, NBL1,
NBPF1, NBPF19, NBR1, NCAPD2, NCAPG, NCAPG2, NCAPH, NCAPH2, NCBP1, NCBP2, NCBP2AS2, NCBP3, NCDN, NCEH1, NCK1, NCKAP5L, NCLN, NCOA1, NCOA2, NCOA3, NCOA4, NCOA5, NCOA6, NCOA7, NCR3LG1,
NCSTN, NDC1, NDC80, NDE1, NDOR1, NDRG1, NDRG2, NDRG3, NDST2, NDUFA10, NDUFA11, NDUFA12, NDUFA2, NDUFA3, NDUFA6, NDUFA7, NDUFA9, NDUFAB1, NDUFAF1, NDUFAF2, NDUFAF3, NDUFAF4, NDUFAF5, NDUFAF6, NDUFAF7,
NDUFB1, NDUFB10, NDUFB3, NDUFB5, NDUFB6, NDUFB7, NDUFB9, NDUFC2-KCTD14, NDUFS1, NDUFS2, NDUFS3, NDUFS4, NDUFS5, NDUFS6, NDUFS7, NDUFS8, NDUFV1, NDUFV2, NDUFV3, NEBL, NECAB3, NECAP2, NECTIN1, NECTIN2, NEDD1,
NEDD4, NEDD4L, NEDD8, NEDD8-MDP1, NEFH, NEIL2, NEIL3, NEK1, NEK11, NEK2, NEK3, NEK4, NEK5, NEK7, NEK8, NELFB, NELFCD, NELFE, NEMF, NEMP1, NEMP2, NENF, NES, NETO2, NEU1,
NEU4, NEURL2, NEURL3, NEURL4, NEUROD4, NEXN, NF1, NF2, NFASC, NFAT5, NFATC2, NFATC2IP, NFATC3, NFE2, NFE2L1, NFE2L2, NFE2L3, NFIL3, NFIX, NFKB1, NFKB2, NFKBIA, NFKBIB, NFKBID, NFKBIL1,
NFKBIZ, NFRKB, NFS1, NFX1, NFXL1, NFYA, NFYB, NFYC, NGDN, NGEF, NGLY1, NGRN, NHEJ1, NHERF1, NHERF2, NHLRC1, NHLRC2, NHLRC3, NHP2, NHSL1, NHSL3, NIBAN1, NIBAN2, NICN1, NID1,
NIF3L1, NIFK, NIM1K, NINJ1, NINJ2, NINL, NIP7, NIPA2, NIPAL1, NIPAL3, NIPBL, NIPSNAP1, NIPSNAP2, NIPSNAP3B, NIT1, NIT2, NKAIN4, NKAP, NKAPD1, NKD1, NKRF, NKTR, NKX3-1, NKX3-2, NLE1,
NLGN2, NLK, NLN, NLRC5, NLRP14, NME1, NME2, NME3, NME4, NME6, NMI, NMNAT1, NMRAL1, NMRK1, NMT1, NMT2, NMU, NNT, NOA1, NOAZFP, NOB1, NOC2L, NOC3L, NOC4L, NOCT,
NOD1, NOL10, NOL11, NOL6, NOL7, NOL8, NOL9, NOLC1, NOM1, NOP10, NOP14, NOP16, NOP53, NOP56, NOP58, NOP9, NOPCHAP1, NOS1AP, NOSIP, NOTCH1, NOTCH2NLA, NOTUM, NOXA1, NOXO1, NPAS2,
NPAT, NPC1, NPC1L1, NPDC1, NPEPPS, NPFF, NPHP1, NPHP3, NPHP4, NPIPB2, NPL, NPM2, NPM3, NPPB, NPPC, NPRL2, NPRL3, NPTN, NPTXR, NPW, NQO1, NR0B2, NR1D1, NR1D2, NR1H2,
NR1H3, NR1H4, NR1I3, NR2C1, NR2C2, NR2C2AP, NR2F1, NR2F6, NR3C1, NR4A1, NR4A2, NR4A3, NR5A1, NR6A1, NRAP, NRARP, NRAS, NRBF2, NRDC, NRF1, NRIP1, NRIP3, NRL, NRP1, NRSN2,
NRTN, NRXN2, NSA2, NSD1, NSD2, NSD3, NSG2, NSL1, NSMAF, NSMCE1, NSMCE2, NSMCE3, NSMCE4A, NSUN2, NSUN3, NSUN4, NSUN5, NSUN6, NT5C, NT5C2, NT5C3A, NT5C3B, NT5DC1, NT5DC2, NT5DC3,
NT5M, NTAN1, NTAQ1, NTF3, NTHL1, NTMT1, NTN3, NTPCR, NTRK1, NUAK2, NUB1, NUBP1, NUBP2, NUCB1, NUCB2, NUCKS1, NUDC, NUDCD1, NUDCD2, NUDCD3, NUDT1, NUDT13, NUDT15, NUDT16, NUDT16L1,
NUDT17, NUDT18, NUDT19, NUDT2, NUDT21, NUDT3, NUDT4, NUDT4B, NUDT5, NUDT6, NUDT7, NUDT8, NUDT9, NUFIP1, NUFIP2, NUMA1, NUMB, NUP107, NUP133, NUP153, NUP160, NUP188, NUP205, NUP210, NUP214,
NUP37, NUP42, NUP43, NUP50, NUP54, NUP58, NUP62, NUP85, NUP88, NUP93, NUP98, NUPR1, NUS1, NUSAP1, NUTF2, NUTM1, NVL, NXN, NXPE3, NXPH1, NXT1, NYAP1, OAF, OAS3, OAT,
OAZ1, OAZ2, OBI1, OBSL1, OCEL1, OCIAD2, ODAD1, ODAD3, ODAD4, ODC1, ODR4, OFD1, OGA, OGDH, OGDHL, OGFOD1, OGFOD2, OGFOD3, OGFR, OGFRL1, OGG1, OGT, OLA1, OLFML3, OMA1,
ONECUT2, OPA1, OPLAH, OPN1SW, OPRL1, OR10S1, OR2T10, OR5B12, OR5BS1, OR6J1, OR6N1, ORAI1, ORC1, ORC2, ORC3, ORC5, ORC6, ORM2, ORMDL1, ORMDL2, ORMDL3, OS9, OSBP, OSBPL10, OSBPL11,
OSBPL6, OSBPL7, OSBPL8, OSCAR, OSCP1, OSER1, OSGEP, OSGEPL1, OSGIN1, OSGIN2, OSMR, OSR2, OST4, OSTC, OSTF1, OTOP2, OTUB2, OTUD1, OTUD3, OTUD4, OTUD6B, OTUD7A, OTUD7B, OTULIN, OTX1,
OVCA2, OXA1L, OXLD1, OXNAD1, OXSM, OXSR1, P2RX1, P2RX6, P2RY2, P2RY8, P3H1, P3H4, P4HA1, P4HA3, P4HB, P4HTM, PA2G4, PAAF1, PAAT, PABIR1, PABPC1, PABPC1L, PABPC4, PABPN1, PACC1,
PACS1, PACSIN2, PACSIN3, PAF1, PAFAH1B1, PAFAH1B2, PAFAH2, PAGR1, PAICS, PAK1, PAK1IP1, PAK2, PALB2, PALD1, PALM, PALM3, PALMD, PALS1, PAN2, PAN3, PANK1, PANK2, PANK3, PANK4, PANO1,
PANX1, PAOX, PAPSS1, PAQR3, PAQR4, PAQR9, PARD3, PARD3B, PARD6A, PARD6B, PARD6G, PARK7, PARL, PARN, PARP1, PARP16, PARP2, PARP3, PARP4, PARP9, PARPBP, PARS2, PASK, PATJ, PATL1,
PATL2, PATZ1, PAWR, PAXBP1, PAXIP1, PAXX, PBK, PBOV1, PBRM1, PBX2, PBX3, PBXIP1, PC, PCBD1, PCBD2, PCBP1, PCBP2, PCBP4, PCCA, PCCB, PCDH9, PCDHB2, PCDHGB1, PCED1A, PCF11,
PCGF2, PCGF5, PCGF6, PCID2, PCIF1, PCK1, PCK2, PCLAF, PCLO, PCM1, PCMTD1, PCMTD2, PCNA, PCNP, PCNT, PCNX1, PCNX3, PCNX4, PCOLCE, PCSK1, PCSK4, PCSK5, PCSK6, PCSK7, PCSK9,
PCTP, PCYT1A, PCYT1B, PCYT2, PDAP1, PDCD1, PDCD10, PDCD11, PDCD2, PDCD2L, PDCD4, PDCD5, PDCD6, PDCD7, PDCL, PDCL3, PDE11A, PDE12, PDE3B, PDE4A, PDE5A, PDE6D, PDE7A, PDE8A, PDF,
PDGFC, PDHA1, PDHB, PDIA3, PDIA4, PDIA5, PDIK1L, PDK2, PDK3, PDK4, PDLIM5, PDLIM7, PDPK1, PDRG1, PDS5A, PDS5B, PDSS1, PDSS2, PDX1, PDXK, PDXP, PDZD7, PDZD8, PDZD9, PDZK1IP1,
PEAK1, PEAK3, PEBP1, PEDS1, PEDS1-UBE2V1, PEF1, PEG10, PEG3, PELI1, PELO, PELP1, PEMT, PEPD, PER1, PER2, PER3, PERCC1, PERP, PET100, PET117, PEX1, PEX10, PEX11B, PEX12, PEX13,
PEX14, PEX26, PEX3, PEX39, PEX5, PEX6, PFDN2, PFDN4, PFDN6, PFKFB2, PFKL, PFN1, PFN4, PGAM1, PGAM5, PGAP1, PGAP2, PGAP4, PGBD1, PGBD2, PGBD4, PGBD5, PGCKA1, PGF, PGGT1B,
PGK1, PGLS, PGM1, PGM2, PGM2L1, PGM3, PGP, PGPEP1, PGRMC1, PGS1, PHACTR2, PHACTR4, PHAF1, PHB1, PHB2, PHC3, PHETA1, PHF1, PHF10, PHF12, PHF13, PHF20, PHF21A, PHF23, PHF3,
PHF5A, PHF7, PHF8, PHGDH, PHIP, PHKA1, PHKB, PHKG2, PHLDA2, PHLDA3, PHLDB1, PHLDB3, PHLPP1, PHOSPHO1, PHOSPHO2, PHPT1, PHRF1, PHTF1, PHTF2, PHYH, PHYHD1, PHYHIPL, PHYKPL, PI16, PI4K2A,
PI4K2B, PI4KB, PIAS4, PIBF1, PICALM, PIDD1, PIERCE2, PIEZO1, PIEZO2, PIF1, PIGA, PIGB, PIGBOS1, PIGC, PIGF, PIGG, PIGH, PIGK, PIGL, PIGM, PIGO, PIGP, PIGT, PIGV, PIGW,
PIGY, PIGZ, PIH1D1, PIK3AP1, PIK3C2A, PIK3C2B, PIK3C3, PIK3CA, PIK3CB, PIK3IP1, PIK3R1, PIK3R2, PIK3R3, PIK3R4, PIKFYVE, PIM1, PIM2, PIM3, PIMREG, PINK1, PINX1, PIP4K2B, PIP4K2C, PIP4P1, PIP5K1A,
PIP5K1B, PIP5K1C, PIP5KL1, PIPOX, PISD, PITHD1, PITPNA, PITPNC1, PITPNM1, PITRM1, PIWIL2, PJA2, PJVK, PKD1L2, PKD2, PKDCC, PKHD1, PKIB, PKIG, PKMYT1, PKN1, PKN2, PKN3, PKNOX1, PKP2,
PKP4, PLA2G12A, PLA2G12B, PLA2G15, PLA2G2A, PLA2G2E, PLA2G4C, PLAA, PLAAT4, PLAAT5, PLAG1, PLAGL2, PLAU, PLAUR, PLBD2, PLCD3, PLCG1, PLCG2, PLCH1, PLCL1, PLCXD1, PLCXD2, PLD1, PLD2, PLD3,
PLD6, PLEC, PLEKHA1, PLEKHA3, PLEKHA4, PLEKHA5, PLEKHA6, PLEKHA7, PLEKHA8, PLEKHB2, PLEKHF2, PLEKHG2, PLEKHG3, PLEKHG6, PLEKHH1, PLEKHH3, PLEKHM3, PLEKHN1, PLEKHO2, PLGRKT, PLIN1, PLIN3, PLK2, PLK3, PLK4,
PLK5, PLLP, PLOD3, PLP1, PLPBP, PLPP1, PLPP3, PLPP5, PLPP6, PLPPR1, PLPPR3, PLRG1, PLS1, PLS3, PLSCR1, PLSCR2, PLSCR3, PLSCR4, PLXDC1, PLXNA2, PLXNB1, PLXNB2, PLXNB3, PLXND1, PM20D2,
PMAIP1, PMEL, PMF1, PML, PMM1, PMPCA, PMPCB, PMS1, PMS2, PMVK, PNISR, PNKD, PNMA1, PNN, PNO1, PNPLA2, PNPLA4, PNPLA6, PNPLA7, PNPLA8, PNPO, PNPT1, PNRC1, PNRC2, POC1A,
POC1B, POC5, PODXL2, POFUT1, POFUT2, POFUT3, POGK, POGLUT1, POGLUT2, POGLUT3, POGZ, POLA1, POLA2, POLB, POLD1, POLD3, POLD4, POLDIP2, POLDIP3, POLE, POLE2, POLE3, POLE4, POLG, POLG2,
POLH, POLI, POLK, POLM, POLN, POLQ, POLR1A, POLR1B, POLR1D, POLR1E, POLR1F, POLR1G, POLR2A, POLR2B, POLR2D, POLR2E, POLR2G, POLR2H, POLR2I, POLR2K, POLR2L, POLR2M, POLR3A, POLR3B, POLR3C,
POLR3D, POLR3E, POLR3F, POLR3GL, POLR3K, POLRMT, POM121L2, POMK, POMP, POMT1, POMT2, PON3, POP1, POP5, POP7, POPDC2, POR, POT1, POU2F1, POU3F1, POU4F1, POU4F2, POU6F1, PPA2, PPAN,
PPARD, PPAT, PPCDC, PPCS, PPEF1, PPFIA1, PPFIA3, PPFIA4, PPFIBP2, PPHLN1, PPIA, PPIB, PPIC, PPID, PPIF, PPIG, PPIH, PPIL1, PPIL2, PPIL3, PPIL4, PPIP5K2, PPM1A, PPM1B, PPM1D,
PPM1E, PPM1F, PPM1G, PPM1H, PPM1K, PPM1L, PPOX, PPP1CA, PPP1CB, PPP1CC, PPP1R11, PPP1R12A, PPP1R12B, PPP1R12C, PPP1R13B, PPP1R14B, PPP1R15A, PPP1R15B, PPP1R16A, PPP1R2, PPP1R21, PPP1R26, PPP1R35, PPP1R3C, PPP1R3D,
PPP1R3E, PPP1R3G, PPP1R8, PPP1R9A, PPP1R9B, PPP2CA, PPP2R1A, PPP2R1B, PPP2R2A, PPP2R3B, PPP2R3C, PPP2R5A, PPP2R5B, PPP2R5C, PPP2R5D, PPP2R5E, PPP3CA, PPP3CB, PPP3CC, PPP4C, PPP4R2, PPP4R3A, PPP4R3B, PPP4R4, PPP5C,
PPP5D1P, PPP6C, PPP6R1, PPP6R2, PPP6R3, PPRC1, PPT2, PPTC7, PPWD1, PPY, PQBP1, PRADC1, PRAG1, PRAME, PRAP1, PRCC, PRCD, PRDM10, PRDM15, PRDM4, PRDM5, PRDX2, PRDX3, PRDX5, PRDX6,
PREB, PRELID1, PRELID2, PREP, PREPL, PRH1, PRICKLE3, PRICKLE4, PRIM1, PRIMPOL, PRKAA1, PRKAA2, PRKAB1, PRKAB2, PRKACA, PRKACB, PRKAG1, PRKAR1A, PRKAR2A, PRKCA, PRKCE, PRKCH, PRKCI, PRKCQ, PRKCSH,
PRKCZ, PRKD2, PRKD3, PRKDC, PRKN, PRKRA, PRLHR, PRLR, PRM3, PRMT2, PRMT3, PRMT5, PRMT6, PRMT7, PRMT9, PRND, PRNP, PROC, PROKR1, PRORP, PROS1, PROSER1, PROSER2, PROSER3, PROX1,
PROZ, PRP4K, PRPF18, PRPF19, PRPF3, PRPF31, PRPF38A, PRPF38B, PRPF39, PRPF4, PRPF40A, PRPF40B, PRPF6, PRPF8, PRPSAP1, PRR11, PRR12, PRR13, PRR14, PRR14L, PRR15, PRR3, PRR35, PRR5, PRR5-ARHGAP8,
PRRC1, PRRC2A, PRRC2B, PRRC2C, PRRG2, PRRT1, PRRT1B, PRRT2, PRSS12, PRSS22, PRSS27, PRSS36, PRSS8, PRTG, PRUNE1, PRXL2A, PRXL2B, PRXL2C, PSAP, PSAT1, PSCA, PSD, PSD4, PSEN1, PSIP1,
PSKH1, PSMA1, PSMA2, PSMA3, PSMA4, PSMA5, PSMA7, PSMB1, PSMB2, PSMB3, PSMB4, PSMB5, PSMB6, PSMB7, PSMB8, PSMC1, PSMC3, PSMC3IP, PSMC4, PSMC5, PSMC6, PSMD1, PSMD10, PSMD11, PSMD12,
PSMD13, PSMD3, PSMD4, PSMD5, PSMD7, PSMD8, PSMD9, PSME1, PSME3, PSME3IP1, PSME4, PSMG1, PSMG2, PSPC1, PSPH, PSRC1, PSTK, PTAR1, PTBP1, PTBP2, PTBP3, PTCD1, PTCD2, PTCD3, PTCH1,
PTCH2, PTDSS1, PTDSS2, PTEN, PTGDR2, PTGES2, PTGES3, PTGES3L, PTGR2, PTGR3, PTK2, PTK2B, PTK6, PTK7, PTMA, PTOV1, PTP4A2, PTP4A3, PTPA, PTPDC1, PTPMT1, PTPN1, PTPN12, PTPN18, PTPN2,
PTPN21, PTPN22, PTPN23, PTPN3, PTPN4, PTPN6, PTPN7, PTPN9, PTPRD, PTPRF, PTPRG, PTPRH, PTPRJ, PTPRK, PTPRN2, PTPRS, PTPRU, PTRH2, PTRHD1, PTS, PTTG1, PTTG1IP, PTTG2, PUF60, PUM1,
PUM3, PURA, PURB, PUS1, PUS10, PUS3, PUS7, PUS7L, PUSL1, PVALEF, PVR, PWP1, PWWP2A, PWWP2B, PWWP3A, PXDC1, PXK, PXMP2, PXN, PXT1, PYCR2, PYCR3, PYGB, PYGL, PYROXD2,
PYURF, PYY, QDPR, QKI, QNG1, QPCTL, QRICH1, QRSL1, QSER1, QSOX1, QTGAL, QTMAN, QTRT1, R3HCC1L, R3HDM1, R3HDM2, R3HDM4, R3HDML, RAB10, RAB11B, RAB11FIP1, RAB11FIP2, RAB11FIP3, RAB12, RAB13,
RAB17, RAB18, RAB1A, RAB1B, RAB20, RAB21, RAB22A, RAB23, RAB24, RAB27A, RAB28, RAB29, RAB2A, RAB2B, RAB30, RAB32, RAB33B, RAB34, RAB35, RAB3A, RAB3D, RAB3GAP1, RAB3GAP2, RAB3IP, RAB40B,
RAB40C, RAB42, RAB43, RAB4A, RAB4B, RAB5A, RAB5B, RAB5C, RAB5IF, RAB6A, RAB7A, RAB8A, RAB8B, RABAC1, RABEP1, RABEPK, RABGAP1, RABGAP1L, RABGEF1, RABGGTA, RABGGTB, RABIF, RABL3, RABL6, RAC1,
RAD17, RAD18, RAD21, RAD21L1, RAD23A, RAD23B, RAD51, RAD51AP1, RAD51AP2, RAD51B, RAD51C, RAD52, RAD54L, RAD54L2, RAD9A, RAD9B, RAF1, RAG1, RAI14, RALA, RALB, RALBP1, RALGAPA1, RALGAPA2, RALGAPB,
RALGDS, RALGPS2, RALY, RAMAC, RAMP1, RAN, RANBP10, RANBP2, RANBP3, RANBP6, RANBP9, RANGAP1, RANGRF, RAP1B, RAP1GAP, RAP1GDS1, RAP2A, RAP2B, RAP2C, RAPGEF1, RAPGEF2, RAPGEF3, RAPGEF5, RAPGEF6, RAPH1,
RARA, RARRES2, RARS1, RARS2, RASA1, RASA2, RASAL2, RASD1, RASGRF2, RASL10B, RASSF10, RASSF4, RASSF7, RASSF8, RAVER1, RAVER2, RB1, RBBP4, RBBP5, RBBP9, RBCK1, RBFA, RBFOX2, RBIS, RBL1,
RBM10, RBM12, RBM12B, RBM14, RBM15, RBM15B, RBM17, RBM18, RBM19, RBM22, RBM25, RBM26, RBM27, RBM28, RBM3, RBM33, RBM34, RBM38, RBM39, RBM4, RBM41, RBM42, RBM43, RBM45, RBM48,
RBM4B, RBM5, RBM6, RBM7, RBM8A, RBMS1, RBMX, RBMXL1, RBP4, RBP5, RBPMS, RBSN, RBX1, RC3H1, RC3H2, RCAN1, RCAN3, RCBTB1, RCC1, RCC2, RCCD1, RCL1, RCN1, RCN2, RCOR1
